craniofacial suture morphogenesis
Homo sapiens, miEAA, miRPathDB GO Biological process mature

microRNAs (5):
hsa-miR-22-3p, hsa-miR-133b, hsa-miR-210-3p, hsa-miR-29b-3p, hsa-miR-29b-1-5p
